Organism: Gallus gallus
Source: Gene Ontology annotations
Aspect: biological process
Evidence codes: IEA electronic annotation

Genes annotated directly (1):
- CLCF1 (cardiotrophin-like cytokine factor 1): involved in, IEA

GO term: positive regulation of isotype switching to IgE isotypes
Any process that activates or increases the frequency, rate or extent of isotype switching to IgE isotypes.
Identifier: GO:0048295
Synonyms: positive regulation of class switch recombination to IgE isotypes; positive regulation of class switching to IgE isotypes; positive regulation of isotype switch recombination to IgE isotypes; up regulation of isotype switching to IgE isotypes; up-regulation of isotype switching to IgE isotypes; upregulation of isotype switching to IgE isotypes
Parent terms: is a positive regulation of isotype switching; is a regulation of isotype switching to IgE isotypes
Regulates: positively regulates isotype switching to IgE isotypes
